Organism: Homo sapiens
Source: Human Phenotype Ontology gene annotations

Genes with this phenotype in their diseases (19):
- AFG3L2 (AFG3 like matrix AAA peptidase subunit 2): spinocerebellar ataxia type 28 (OMIM:610246, 4/4)
- ANO10 (anoctamin 10): Adult-onset autosomal recessive cerebellar ataxia (ORPHA:284289, frequent)
- ATXN1 (ataxin 1): spinocerebellar ataxia type 1 (OMIM:164400)
- ATXN2 (ataxin 2): spinocerebellar ataxia type 2 (OMIM:183090)
- ATXN3 (ataxin 3): Machado-Joseph disease (OMIM:109150)
- ATXN8 (ataxin 8): spinocerebellar ataxia type 8 (OMIM:608768)
- ATXN8OS (ATXN8 opposite strand lncRNA): spinocerebellar ataxia type 8 (OMIM:608768)
- EEF2 (eukaryotic translation elongation factor 2): spinocerebellar ataxia type 26 (OMIM:609306); Spinocerebellar ataxia type 26 (ORPHA:101112, frequent)
- EEFSEC (eukaryotic elongation factor, selenocysteine-tRNA specific): neurodevelopmental disorder with progressive spasticity and brain abnormalities (OMIM:621102, 1/9)
- ITPR1 (inositol 1,4,5-trisphosphate receptor type 1): spinocerebellar ataxia type 15/16 (OMIM:606658)
- MFN2 (mitofusin 2): neuropathy, hereditary motor and sensory, type 6A (OMIM:601152)
- MRE11 (MRE11 double strand break repair nuclease): Ataxia-telangiectasia-like disorder (ORPHA:251347, occasional)
- PDYN (prodynorphin): spinocerebellar ataxia type 23 (OMIM:610245, 3/5)
- PEX10 (peroxisomal biogenesis factor 10): peroxisome biogenesis disorder 6B (OMIM:614871, 1/1)
- SCYL1 (SCY1 like pseudokinase 1): Acute infantile liver failure-cerebellar ataxia-peripheral sensory motor neuropathy syndrome (ORPHA:466794, frequent)
- SPTBN2 (spectrin beta, non-erythrocytic 2): Spectrin-associated autosomal recessive cerebellar ataxia (ORPHA:352403, occasional)
- TGM6 (transglutaminase 6): Spinocerebellar ataxia type 35 (ORPHA:276193, occasional)
- TPP1 (tripeptidyl peptidase 1): Childhood-onset autosomal recessive slowly progressive spinocerebellar ataxia (ORPHA:284324, frequent)
- UBAP1 (ubiquitin associated protein 1): spastic paraplegia 80, autosomal dominant (OMIM:618418, 7/30)

Phenotype: Dysmetric saccades
The controller signal for saccadic eye movements has two components: the pulse that moves the eye rapidly from one point to the next, and the step that holds the eye in the new position. When both the pulse and the step are not the correct size, a dysmetric refixation eye movement results.
Identifier: HP:0000641
Synonyms: Dysmetric eye movements; Dysmetric eye saccades; Uncoordinated eye movement
Parent terms: is a Abnormal saccadic eye movements
